microRNA set: CSN3
Species: Homo sapiens
Database: miEAA, miRTarBase mature

microRNAs (2):
- hsa-miR-26b-5p
- hsa-miR-335-5p
